Pathway: Fanconi syndrome pathway
Species: Homo sapiens
Database: Rat Genome Database Pathway Ontology annotations
Description: Condition resulting from genetic defects in the selective or non-selective transport functions of the kidney tubules.
Identifier: PW:0002360
Synonyms: fanconi syndrome pathway
Parent terms: is a inborn error of renal tubular transport pathway
Evidence codes: EXP inferred from experiment

Genes annotated directly: EXP from SMPDB (15):
ALDOA, BPGM, ENO1, G6PC1, GALM, GAPDH, GPI, HK2, PANK1, PFKM, PGAM1, PGAM2, PKLR, SLC2A2, TPI1
